GO term: focal adhesion
Species: Gallus gallus
Database: Gene Ontology annotations
Description: A cell-substrate junction that anchors the cell to the extracellular matrix and that forms a point of termination of actin filaments. In insects focal adhesion has also been referred to as hemi-adherens junction (HAJ).
Identifier: GO:0005925
Synonyms: connecting hemi-adherens junction; focal contact; HAJ; hemi-adherens junction
Parent terms: is a cell-substrate junction
Aspect: cellular component
Evidence codes: IBA biological aspect of ancestor; IDA direct assay; IEA electronic annotation; IMP mutant phenotype; ISS sequence or structural similarity

Genes annotated directly (22):
- CSRP1 (cysteine and glycine rich protein 1): located in, IDA PMID:8294495; IDA (part of gizzard smooth muscle) PMID:9314536
- CAV2 (caveolin 2): colocalizes with, IBA; IEA
- TLN1 (talin 1): located in, IDA PMID:9786953; IEA | is active in, IBA
- BLOC1S6 (biogenesis of lysosomal organelles complex 1 subunit 6): is active in, IBA; IEA
- ACTB (actin, beta): located in, IDA (part of gizzard smooth muscle) PMID:8006065
- ACTG1L (actin gamma 1 like): located in, ISS
- SRC (SRC proto-oncogene, non-receptor tyrosine kinase): located in, IEA; ISS
- XIRP1 (xin actin binding repeat containing 1): colocalizes with, IBA
- CTTN (cortactin): located in, IEA | colocalizes with, ISS
- ITGB1 (integrin subunit beta 1): colocalizes with, IEA | is active in, IBA | located in, IDA (part of myoblast) PMID:9548728; ISS; IEA
- ITGAV (integrin subunit alpha V): located in, IEA; ISS
- ZYX (zyxin): is active in, IBA | located in, IDA PMID:8294495; IEA
- VCL (vinculin): is active in, IBA | located in, IDA (part of fibroblast) PMID:10506181; IDA PMID:2118142; ISS; IEA
- PDLIM3 (PDZ and LIM domain 3): located in, IDA (part of fibroblast) PMID:10506181
- FLRT2 (fibronectin leucine rich transmembrane protein 2): colocalizes with, IEA | located in, IEA
- FLRT3 (fibronectin leucine rich transmembrane protein 3): colocalizes with, IEA | located in, IEA
- PTK2 (protein tyrosine kinase 2): located in, IMP PMID:15340073; IDA PMID:1594631; IMP PMID:23393139; IEA | is active in, IBA
- CAV1 (caveolin 1): colocalizes with, IBA; IEA
- ACTN1 (actinin, alpha 1): located in, IDA (part of gizzard smooth muscle) PMID:9314536
- ACTG1 (actin gamma 1): located in, ISS
- CAV3 (caveolin 3): colocalizes with, IBA
- PXN (paxillin): is active in, IBA | located in, IDA PMID:2118142; IEA

Genes annotated directly: colocalizes with, IEA (10):
MSN, RDX, A0A8V0ZI40, FLRT1, GSN, EZR, ADAM17, MYH9, PHLDB2, DAG1

Genes annotated directly: is active in, IBA | located in, IEA (24):
- LIMS1 (LIM zinc finger domain containing 1)
- ENAH (ENAH actin regulator)
- A0A8V0ZA37
- ITGB6 (integrin subunit beta 6)
- FERMT1 (fermitin family member 1)
- FBLIM1 (filamin binding LIM protein 1)
- PEAK1 (pseudopodium enriched atypical kinase 1)
- TNS4 (tensin 4)
- PTK2B (protein tyrosine kinase 2 beta)
- ASAP3 (ArfGAP with SH3 domain, ankyrin repeat and PH domain 3)
- TNS2 (tensin 2)
- LIMS2 (LIM zinc finger domain containing 2)
- TLN2 (talin 2)
- TNS3 (tensin 3)
- LPXN (leupaxin)
- BCAR1 (BCAR1 scaffold protein, Cas family member)
- VASP (vasodilator-stimulated phosphoprotein)
- FERMT2 (fermitin family member 2)
- PARVA (parvin alpha)
- NRP1 (neuropilin 1)
- TNS1 (tensin 1)
- PARVB (parvin beta)
- DLC1 (DLC1 Rho GTPase activating protein)
- ITGB3 (integrin subunit beta 3)

Genes annotated directly: is active in, IBA (17):
- LPP (LIM domain containing preferred translocation partner in lipoma)
- ITGB2 (integrin subunit beta 2)
- PARVG (parvin gamma)
- NEXN (nexilin F-actin binding protein)
- LOC107050955 (plectin-like)
- LASP1 (LIM and SH3 protein 1)
- ITGBL1 (integrin subunit beta like 1)
- LOC107049666 (integrin beta-7-like)
- ITGB5 (integrin subunit beta 5)
- ITGB4 (integrin subunit beta 4)
- A0A8V0ZTF3
- A0A1L1RJB9
- SDC4 (syndecan 4)
- ARHGAP24 (Rho GTPase activating protein 24)
- A0A8V0YKL7
- DST (dystonin)
- WIPF3 (WAS/WASL interacting protein family member 3)

Genes annotated directly: located in, IEA (57):
- A0A8V0XYT9
- ACTN2 (actinin alpha 2)
- AIF1L (allograft inflammatory factor 1 like)
- ARHGAP26 (Rho GTPase activating protein 26)
- ARPC2 (actin related protein 2/3 complex subunit 2)
- BCAR3 (BCAR3 adaptor protein, NSP family member)
- CASS4 (Cas scaffolding protein family member 4)
- CORO2B (coronin 2B)
- CPNE1 (copine 1)
- CPNE3 (copine 3)
- DIXDC1 (DIX domain containing 1)
- EPB41L5 (erythrocyte membrane protein band 4.1 like 5)
- EPHA2 (EPH receptor A2)
- FAM107A (family with sequence similarity 107 member A)
- FES (FES proto-oncogene, tyrosine kinase)
- FHL2 (four and a half LIM domains 2)
- FLII (FLII, actin remodeling protein)
- FOCAD (focadhesin)
- GAK (cyclin G associated kinase)
- GIT1 (G protein-coupled receptor kinase interacting ArfGAP 1)
- GRB7 (growth factor receptor bound protein 7)
- HCK (HCK proto-oncogene, Src family tyrosine kinase)
- ILK (integrin linked kinase)
- ITGA1 (integrin subunit alpha 1)
- ITGA11 (integrin subunit alpha 11)
- ITGA2 (integrin subunit alpha 2)
- ITGA2B (integrin subunit alpha 2b)
- LIMA1 (LIM domain and actin binding 1)
- LIMD1 (LIM domains containing 1)
- MAP2K1 (mitogen-activated protein kinase kinase 1)
- MAP2K2 (mitogen-activated protein kinase kinase 2)
- MAPRE1 (microtubule associated protein RP/EB family member 1)
- MTSS1L (MTSS1L, I-BAR domain containing)
- NEDD9 (neural precursor cell expressed, developmentally down-regulated 9)
- NOX4 (NADPH oxidase 4)
- NUDT16L1 (nudix hydrolase 16 like 1)
- PACSIN2 (protein kinase C and casein kinase substrate in neurons 2)
- PALLD (palladin, cytoskeletal associated protein)
- PDPK1 (3-phosphoinositide dependent protein kinase 1)
- PGM5 (phosphoglucomutase 5)
- PIK3R2 (phosphoinositide-3-kinase regulatory subunit 2)
- PPFIA1 (PTPRF interacting protein alpha 1)
- PRAG1 (PEAK1 related, kinase-activating pseudokinase 1)
- PTPRA (protein tyrosine phosphatase, receptor type A)
- PTPRC (protein tyrosine phosphatase, receptor type C)
- RHOU (ras homolog family member U)
- RSU1 (Ras suppressor protein 1)
- SH3KBP1 (SH3 domain containing kinase binding protein 1)
- SLC6A4 (solute carrier family 6 member 4)
- SLC9A5 (solute carrier family 9 member A5)
- SORBS1 (sorbin and SH3 domain containing 1)
- SORBS2 (sorbin and SH3 domain containing 2)
- SYNE2 (spectrin repeat containing nuclear envelope protein 2)
- TEK (TEK receptor tyrosine kinase)
- TES (testin LIM domain protein)
- THSD1 (thrombospondin type 1 domain containing 1)
- WASF1 (WAS protein family member 1)
